# CHP212

Organism: Homo sapiens
Source: Harmonizome dataset CCLE Cell Line Gene Expression Profiles
Set type: cell line
Association: gene-cell line associations by differential expression of gene across cell lines
Measurement: gene expression by microarray

High expression (288):
SLITRK6, COLEC10, ST6GAL2, TBX2, RAC3, CRYBB2, ACVRL1, COL6A6, SYT9, TRIO, STXBP4, RGL1, TRIB2, CD36, OBP2A, LOC100506289, CACNA2D1, SMG8, CCNYL2, DDX42, PRSS58, TSLP, RET, MCRIP1, CHODL,
MTX3, ZBED6, PIERCE1, MTNAP1, KIF26A, LECT2, HEATR6, EXOC7, PTCHD1, SPAG9, CDH10, MYCN, MKS1, XIRP2, DOK4, RPTOR, NPY5R, ZNF660, MAB21L2, ADAMTS19, LPL, DDX1, GAS1, CRH, NME1,
IGF2-AS, FBXL21P, MEIS2, PRKCA, CUL1, SMARCE1, INTS2, PAQR5, SAP30BP, JPT1, TRPA1, TH, NMT1, CYGB, CCDC43, TEPSIN, PDZRN3, STRADA, GINS3, UTP18, LGI1, COL4A5, HAND2-AS1, TRIM17, DHX40,
NOL11, ARL16, LRFN5, COL4A6, RPL38, POPDC2, LUM, RUNX1T1, SYT4, SRP68, COG1, ANKRD45, PSMC5, LRBA, ENKD1, VCF1, GPR183, NES, TNFSF18, C1QTNF1, SNF8, ATXN1L, TENM4, SEPTIN9, TLE4,
N4BP1, KLHL20, CCDC40, VIPR1, MSANTD4, CCDC178, SLC5A7, NT5C3B, ST6GALNAC3, SPRY2, ANKRD40, CIAPIN1, MRPL12, TMEM100, ITPRID2, MRPS7, ISOC1, GULP1, COIL, NPAS3, PCSK1N, ADAMTS5, MED13, DDX19A, L3MBTL3,
ADAMTS3, EME1, NPR1, AACSP1, NWD2, GALR1, FKBP10, MRPS23, FKBP7, CPED1, MYCNOS, CBLN2, PIP4K2B, LRRC7, TMT1A, GREM2, MAP3K1, NAP1L3, ZNF460, GNAT3, P3H4, PALM2AKAP2, PTPRK, FOXF1, PGM5,
LUC7L3, PHOX2B, NDRG4, USP6, NFAT5, IST1, DACH2, ENAH, KIAA0087, HAND2, PLPP1, MOV10L1, DKK2, B3GALNT2, NKX3-1, LRRN4, SOX18, NPLOC4, SPRY1, IGF2BP2-AS1, HDX, ADAMTS9, CRISPLD1, POLG2, ZSCAN12,
DCAF7, TLK2, WT1-AS, RECQL5, TACO1, RPS6KB1, H3-3B, LUC7L, PTRH2, MBNL2, GPS1, KCTD2, IGDCC3, CALY, TBCD, COMP, ANGPTL1, MRPL45, FAAP100, DNMBP, UNC5C, TRIM9, B3GALT1, NPY1R, S1PR3,
MAB21L1, SCG2, CRLF1, HGF, GOSR2, TXLNGY, DYNC2H1, MMP2, EPHA7, TLX2, KLHL13, SRY, BPTF, LOC90246, ASPSCR1, SLC26A11, LYPD6, CNTN4, ARHGDIA, S100A13, PABPC5, RRP15, CEP95, LONRF2, PNPLA3,
BOLA3-DT, LOC642852, PCGF2, DOCK6, LRRN2, SUMO4, MRPL38, EFTUD2, ZNF471, ZNF621, ADGRG6, GLB1L3, SLIT2, ANAPC11, RUNDC1, ACADL, NNAT, RGS5, NPB, PRDX6, SLC35B1, PHOX2A, MED1, RBM20, LGR5,
PPFIBP1, OTULINL, TERF2, ITGA8, PCDH9, PLCL1, MRPL27, DNM3OS, OGFOD3, RALGDS, TK1, DDX5, GNA13, UTP25, SERP2, HOXD9, LHX8, CCDC181, NPY, SUPT4H1, MYO6, KIAA1549, ZNF804A, SHD, ANTXR2,
SERPINF1, CALHM2, NAALAD2, BRIP1, CHM, PIK3C2G, LY6S-AS1, PACRGL, COX11, KCNT2, RIT2, RARRES2, SRP14

Low expression (240):
ALG6 IFNA8 LINC00323 C1QTNF12 TMEM41B CTBS SSU72 RCSD1 CMPK1 ANKRD13C TRDV3 TTC23L EEF1AKMT1 CACNA1D PLD4 MPPED2 LIN7C SYT6 DHDDS PPP1R3F PHACTR4 AHCYL1 CBX7 PPM1L CEPT1
TESK2 CELA2A ADPRS SRSF4 SOD3 ANKFN1 BTBD10 NRDC RTCA NHLH2 HTATIP2 PEF1 TAS2R13 HIVEP1 TMEM213 AKR1A1 PIM1 ZDHHC13 CHMP1A BET1L NUP98 KCNJ2-AS1 PHOSPHO1 MED8 MON1B
RBM15 CBR1 NUDT19 ADH4 PITHD1 LOC100506470 TALDO1 ATP6V0B TAS2R9 CIMAP1B HOXB8 ACY3 IL37 ARFIP2 KIAA1614 FAM76A ELP4 MNMIP1 PDE6D ALPK3 FHIP1B SOX2 KLHDC4 GCM1 ENTHD1
TEKT3 ANXA13 PSMA1 ACVR1C GCKR TLE3 C7orf57 NAALADL1 PCDH1 C3orf36 PPP1R35 TMEM266 KRT40 GPBP1L1 SDHB HMGCL EML2 RRAGC ANKRD13C-DT TXNDC12 PTPRJ YRDC ERO1A GIMAP7 NHSL3
HTR7 SRCAP IL26 MYC FOXJ3 PLEKHF2 LOC100505878 NEMP2 GALNS NTF3 LOC100506172 TMPRSS11D EFHD2 FOXD3 NOC2L SOX17 CTR9 IDH1-AS1 MGST2 HEMGN IFT25 TMEM50A GPSM2 RNF135 ASPDH
MTF1 MFN2 KPNA6 GSC2 ACCS LINC00226 ZNRF2 LMTK3 KLKB1 TECRL CMC4 AKIRIN1 TCEAL2 MICA ZDHHC7 NMRAL1 RNF19B CSN2 NDST3 RIC8A IGHV3-23 PSCA TMEM167B IZUMO2 TRNAU1AP
MRPS15 AIPL1 VPREB3 SEMA6B PRX CPT2 SLC26A9 NFYC APOBR PIWIL1 UGT2B15 WRAP73 SYT5 ALPL BCAS1 GCHFR NRXN3 GRIK1 HOXA-AS3 ECEL1 RND1 TMEM80 RAB3C FPR2 ROPN1
SERGEF PCP4L1 PRSS35 DRAM2 PTPN18 SH3GLB1 FLJ38379 TSG101 MT1X KIAA0319L SYVN1 CMYA5 PCP2 LINC00339 HSPA1A FNDC11 GRIK1-AS2 KRT13 RICTOR SLC35A3 CPTP PCAT4 RTN3 DLG3 LOC100506999
LINC00477 CYP4V2 WASF2 IQCC RERE CRYBG2 PEX14 GFPT1 TRAC POU5F1P4 SKAP2 CLSTN1 CD2AP LOC284950 E2F8 GLP2R AQP2 CDC42 EDEM2 ZNF80 FAF1 HDAC1 HS6ST3 ST3GAL3 ATL3
UBE4B SRRM1 EFCAB14 FLACC1 REM1 ANKRD55 RPN1 TMCO4 CIBAR1-DT GNPNAT1 FBXO42 TMEM212 KLHL36 ZDHHC18 FBXL14
